Transcription factor: ZNF626 (zinc finger protein 626)
Species: Homo sapiens
Database: ChEA3 tissue library, all tissues
Content: genes co-expressed with the factor in samples of this tissue

Co-expressed genes (300):
TCF23, RP11-307A17.2, C2orf92, ZNF713, C2orf81, ZBTB8B, PCDHGA8, USHBP1, OLA1P3, PDE6A, PCDHA9, AP4S1, FBXO48, MORN3, RP5-1000K24.2, HCAR1, OPRD1, CFAP97D1, TMEM213, MCF2L2, GTF2IP7, ZNF793, LHFPL5, YWHAQP5, ZNF716,
PKD1L2, ZNF891, CTC-281F24.3, FAM221A, ZNF382, P2RX5-TAX1BP3, TRAPPC2, TRIM73, ZBTB8A, NPFFR1, CRX, AC156455.2, PPP5D1P, IZUMO2, SPATA6L, CTD-2521M24.4, ZBTB25, CFAP92, NUGGC, STRC, OR7D2, CNR2, AP006285.1, AP006285.2, RP11-646I6.3,
ZNF568, AL354828.2, SEC14L6, MTND4P30, ADGRD2, ZNF850, MPV17L, F2RL3, TMEM266, CEACAM22P, ZNF738, SAG, RP11-551L14.4, CABP4, C17orf75, CRPPA, AP003068.18, CA5A, BCAS4, ZNF99, CATSPERG, RP11-15G8.1, ZNF665, ASPA, AC016712.1,
ZNF826P, ZNF674, KCNG4, ARHGAP28, ZNF835, ZNF8, ZDHHC15, IPO5P1, OLA1P2, IDO2, CDKL5, TMEM68, CCDC150, TMEM105, ZNF347, DOCK8-AS1, ZNF383, ZNF570, C1orf167, ZNF557, RP11-111M22.2, PCDHB1, GLB1L3, CRYZL1, LDHAL6CP,
GTF2IRD2, FOXL2NB, ZNF431, RP11-169L17.3, ETFBKMT, ZNF471, PAAF1, KCTD19, ZNF273, PCDHB13, FBXO27, MED17, FAM47E, AC000367.1, PDZD7, TSLIG3C, SLC1A6, EFCAB5, NPHP3, RP11-286N22.8, ZNF677, STMND1, RP11-2I17.1, CYP27C1, ZNF506,
ZNF556, TIMM23B, ZNF70, RP11-229P13.2, SMIM31, ZNF486, MOGAT3, PRSS27, HERC2P5, ATP1A4, ZNF726, PGBD4, MGAT4C, FBXO36, RP5-961K14.2, ZKSCAN3, PCDHA4, KB-1980E6.2, UBE2Q2P1, AC002429.5, INO80C, RP4-635E18.9, RP11-74M13.4, RP11-617J18.1, CATSPERB,
RPS6KA5, ZNF320, ARL17B, NCMAP, ZNF714, MRPS17P1, RPP14, LRRC36, FAM227A, HINFP, IHO1, POU5F2, ZNF527, KCNV1, FGF13, PTBP2, ASB3, ZNF554, ACTG1P9, LINC02210, BNIP3P28, RP11-455G16.1, XKR5, SLC35E3, AC012454.4,
CCDC198, SLC9A4, HERC2P8, ZNF843, RILPL1, TRA2A, KIAA1210, ZNF442, LRRC49, HTR1D, DCDC1, ZNF785, CCDC122, AGO3, TOGARAM2, GABPB2, ZNF519, HLA-L, EIF4E, SUZ12P1, SFXN2, ZNF430, DZANK1, DRC8, PTGES3L,
NANOG, MYT1L, ZNF814, GUSBP3, CFAP69, KLHL28, PROSER3, CTD-2245F17.3, AC110926.4, CLLU1, FRG1HP, XPNPEP3, ZNF397, LYRM7, DDX50P1, BSND, MARCHF6, SERF1A, RPL21P135, SFT2D3, CYP3A43, SPATA17, SOX4, HTN1, GRM6,
TRMT10B, MTND2P12, PTGR2, MRLN, SDHAF4, TMPRSS11BNL, WDR93, POLN, ZFP14, GSTT4, MBD5, ODF2L, LRRC74B, PRDM5, SLC35A3, RP11-1016B18.1, CYB5R5, TMEM67, MARVELD2, PLA2G4C, SLC25A16, IFT22, MMS22L, ZNF7, ZNF774,
WNT9B, CA5B, CCNB3P1, AC063976.7, CFL1P1, CCDC30, CRYBB2P1, MAGI2, RHD, PTCHD1, MRPL42, TSPAN10, EFCAB11, PSPN, GEMIN6, PIAS2, GALR1, ZNF566, GNRHR2, CCDC186, AMN1, SLC26A8, GSTO2, RIC3, ABCC9,
UQCRHL, SCRG1, C1orf56, MSANTD1, ACOXL, RPAIN, RP11-58E21.1, RP11-515E23.1, ADAM29, C5AR2, PCDHA10, RP11-484L7.2, RP11-586D19.1, SBSPON, SRP14, MPLKIP, LRTM1, LRTOMT, ZNF100, CCDC38, PRKN, ZNF43, TCEANC2, ZNF681, RP11-266L9.1
